Organism: Homo sapiens
Source: Enrichr library GTEx Tissues V8 2023
Set type: genes expressed above or below average in a tissue or tissue sample
Resource: https://gtexportal.org/home/

Up-regulated or higher (100):
ADH7, ANXA1, AQP3, ARL4D, CALML3, CAPN1, CD164L2, CGB8, CLCA2, CNFN, COMTD1, CRABP2, CSTB, CYSRT1, DEFB104B, DHRS1, DSC2, DSG3, E2F2, EMP1, ERVMER34-1, EVPLL, FABP5, FAM110C, GALNT14,
GBP6, GDPD3, GIPC1, GPR78, GSTP1, HES2, IFNE, IL1A, IL1RN, KLK10, KRT15, KRT16, KRT5, KRT6A, KRT6B, KRT6C, KRT78, LAD1, LPAR6, LY6D, LYPD2, MGST2, MPZL2, MSGN1, NECTIN1,
NLRX1, NMU, OLIG3, OTOP3, PADI1, PAX9, PITX1, PLD2, PRDM1, PROM2, PTK6, RABGGTA, RAET1L, RARG, RBBP8NL, RHCG, RHOD, RNF222, RNF223, S100A14, S100A16, S100A2, SACK1H, SEMA4B, SFN,
SIM2, SLC7A1, SLC7A5, SMAGP, SOX15, SPINK7, SPRR1A, SPRR1B, TBX6, TGM1, TGM3, THSD4, TICRR, TMEM184A, TMEM40, TMPRSS11B, TMPRSS4, TP53AIP1, TTC9, TTLL12, TXN, TXNDC17, USH1G, VSIG10L, ZNF185

Set: Esophagus - Mucosa Female 70-79
